Organism: Homo sapiens
Source: Gene Ontology annotations
Aspect: biological process
Evidence codes: IDA direct assay; IEA electronic annotation; IMP mutant phenotype; ISS sequence or structural similarity

Genes annotated directly (7):
- BLOC1S6 (biogenesis of lysosomal organelles complex 1 subunit 6): involved in, IEA
- GPR143 (G protein-coupled receptor 143): involved in, IDA PMID:19717472
- MREG (melanoregulin): involved in, ISS; IEA
- OPN3 (opsin 3): involved in, IMP PMID:36869204
- RAB27A (RAB27A, member RAS oncogene family): involved in, IMP PMID:15357836
- VPS33A (VPS33A core subunit of CORVET and HOPS complexes): involved in, IDA PMID:15790593
- VPS33B (VPS33B late endosome and lysosome associated): involved in, IDA PMID:15790593

Further genes annotated to more specific terms (16):
ARL6, BBS2, BBS4, BBS5, BBS7, BLOC1S3, BLOC1S5, MAP2K1, MKKS, MLPH, MYO5A, RAB11A, RAB11B, RAB17, RAB1A, SHROOM2

GO term: melanosome localization
Any process in which a melanosome is transported to, and/or maintained in, a specific location within the cell.
Identifier: GO:0032400
Synonyms: melanosome localisation
Parent terms: is a pigment granule localization
Child terms with annotated genes: establishment of melanosome localization (20); melanosome transport (19)
